PMC2654418__F6
Homo sapiens, Harmonizome dataset PFOCR Pathway Figure Associations 2023

Crosstalk between the Androgen Receptor and Beta-Catenin in Castrate Resistant Prostate Cancer (Pathway Figure Optical Character Recognition, )

Study: PMC2654418
Link: https://pfocr.wikipathways.org/figures/PMC2654418__F6.html
Set type: pathway

Genes (8):
- CTNNBIP1 (catenin beta interacting protein 1)
- LYN (LYN proto-oncogene, Src family tyrosine kinase)
- LEF1 (lymphoid enhancer binding factor 1)
- YES1 (YES proto-oncogene 1, Src family tyrosine kinase)
- MYC (MYC proto-oncogene, bHLH transcription factor)
- GSK3B (glycogen synthase kinase 3 beta)
- WNT5A (Wnt family member 5A)
- AR (androgen receptor)
